Paralemmins (PALM)
Homo sapiens, HGNC gene groups

References: PMID:22855693.

Identifier: HGNC group 1792

Members (4):
- PALM (paralemmin)
- PALM2AKAP2 (PALM2 and AKAP2 fusion)
- PALM3 (paralemmin 3)
- PALMD (palmdelphin)
